Disease: colorectal cancer
Species: Mus musculus
Database: Alliance of Genome Resources disease annotations
Description: A large intestine cancer that is located in the colon and/or located in the rectum.
Identifier: DOID:9256
Synonyms: colorectal cancers; CRC; malignant colorectal neoplasm; PLA2G2A-RELATED CONDITION; SMAD7-related condition
Parent terms: is a large intestine cancer; is a Colorectal Neoplasms
Child terms with annotated genes: colorectal carcinoma (171); rectum cancer (18); colon cancer (196)
Evidence codes: IEA electronic annotation; TAS traceable author statement

Associated genes (304):
- Txnip: marker via orthology, IEA based on Txnip (Rno)
- Ptpn13: implicated via orthology, IEA based on PTPN13 (Hsa)
- Vegfa: marker via orthology, IEA based on VEGFA (Hsa)
- Gad1: marker via orthology, IEA based on GAD1 (Hsa)
- Stim1: implicated via orthology, IEA based on STIM1 (Hsa)
- Notch1 (notch 1): implicated via orthology, IEA based on N (Dme)
- Foxp3: implicated via orthology, IEA based on FOXP3 (Hsa)
- Ddr2: implicated via orthology, IEA based on DDR2 (Hsa)
- Xiap: marker via orthology, IEA based on XIAP (Hsa)
- Dpyd: implicated via orthology, IEA based on Dpyd (Rno)
- Mir30b: marker via orthology, IEA based on MIR30B (Hsa)
- Ces1e: implicated via orthology, IEA based on CES1 (Hsa) | marker via orthology, IEA based on CES1 (Hsa)
- Kdm4b: implicated via orthology, IEA based on KDM4B (Hsa)
- Fgr: implicated via orthology, IEA based on Src42A (Dme)
- Rad51 (RAD51 recombinase): implicated via orthology, IEA based on RAD51 (Sce)
- Ces1a: implicated via orthology, IEA based on CES1 (Hsa) | marker via orthology, IEA based on CES1 (Hsa)
- Serpina1e: marker via orthology, IEA based on SERPINA1 (Hsa)
- L1cam: marker via orthology, IEA based on L1CAM (Hsa)
- Pik3r1: marker via orthology, IEA based on PIK3R1 (Hsa)
- Xpo5: implicated via orthology, IEA based on XPO5 (Hsa)
- Zfhx3: marker via orthology, IEA based on ZFHX3 (Hsa)
- Adam28: marker via orthology, IEA based on ADAM28 (Hsa)
- Nob1: implicated via orthology, IEA based on NOB1 (Sce)
- Braf: implicated via orthology, IEA based on BRAF (Hsa)
- Gstm1: implicated via orthology, IEA based on GSTM1 (Hsa)
- Eif2ak4: implicated via orthology, IEA based on GCN2 (Sce)
- Rictor: marker via orthology, IEA based on RICTOR (Hsa)
- Rras2: implicated via orthology, IEA based on RAS1 (Sce), RAS2 (Sce)
- Gstm6: implicated via orthology, IEA based on GSTM1 (Hsa)
- Ier2: implicated via orthology, IEA based on IER2 (Hsa)
- Stat3 (signal transducer and activator of transcription 3): implicated, TAS (Stat3<tm1Dlv>) PMID:20042677
- Tdpoz3: marker via orthology, IEA based on SPOP (Hsa)
- Grp: marker via orthology, IEA based on GRP (Hsa)
- Ramp3: marker via orthology, IEA based on RAMP3 (Hsa)
- Hnrnpu: marker via orthology, IEA based on HNRNPU (Hsa)
- Mir154: marker via orthology, IEA based on MIR154 (Hsa)
- Ptk6 (PTK6 protein tyrosine kinase 6): implicated via orthology, IEA based on Src42A (Dme)
- Ctnnb1: marker via orthology, IEA based on CTNNB1 (Hsa); IEA based on Ctnnb1 (Rno)
- Htra2: marker via orthology, IEA based on HTRA2 (Hsa)
- Osbp: marker via orthology, IEA based on OSBP (Hsa)
- Gli1: marker via orthology, IEA based on GLI1 (Hsa)
- Pik3cb: marker via orthology, IEA based on PIK3CB (Hsa)
- Trpv3: implicated via orthology, IEA based on TRPV3 (Hsa)
- Serpina1d: marker via orthology, IEA based on SERPINA1 (Hsa)
- Ctns: implicated via orthology, IEA based on ERS1 (Sce)
- Kdm3b: marker via orthology, IEA based on KDM3B (Hsa)
- Xpo1: implicated via orthology, IEA based on XPO1 (Hsa)
- Grin2a: implicated via orthology, IEA based on GRIN2A (Hsa)
- Ces1f (carboxylesterase 1F): marker via orthology, IEA based on CES1 (Hsa) | implicated via orthology, IEA based on CES1 (Hsa)
- Lrp1b: implicated via orthology, IEA based on LRP1B (Hsa)
- Dsn1: marker via orthology, IEA based on DSN1 (Hsa)
- Ces1h: implicated via orthology, IEA based on CES1 (Hsa) | marker via orthology, IEA based on CES1 (Hsa)
- Itpkc: implicated via orthology, IEA based on ITPKC (Hsa)
- Pot1a: implicated via orthology, IEA based on POT1 (Hsa) | marker via orthology, IEA based on POT1 (Hsa)
- Akt2: marker via orthology, IEA based on AKT2 (Hsa), Akt2 (Rno)
- Prdx2: marker via orthology, IEA based on PRDX2 (Hsa)
- Gpx2 (glutathione peroxidase 2): marker via orthology, IEA based on GPX2 (Hsa)
- Irs4: marker via orthology, IEA based on IRS4 (Hsa)
- Kif11: implicated via orthology, IEA based on CIN8 (Sce)
- Pbrm1: marker via orthology, IEA based on PBRM1 (Hsa)
- Atm: marker via orthology, IEA based on ATM (Hsa)
- Bambi: marker via orthology, IEA based on BAMBI (Hsa)
- Mir155: marker via orthology, IEA based on MIR155 (Hsa)
- Tdpoz4: marker via orthology, IEA based on SPOP (Hsa)
- Birc2: marker via orthology, IEA based on BIRC2 (Hsa)
- Yes1 (YES proto-oncogene 1, Src family tyrosine kinase): implicated via orthology, IEA based on Src42A (Dme)
- Kif18a: marker via orthology, IEA based on KIF18A (Hsa)
- Mir342: marker via orthology, IEA based on MIR342 (Hsa)
- Ccnd1: implicated via orthology, IEA based on CCND1 (Hsa)
- Sh2b3: implicated via orthology, IEA based on SH2B3 (Hsa)
- Akt1: implicated via orthology, IEA based on AKT1 (Hsa) | marker via orthology, IEA based on AKT1 (Hsa)
- Mcl1: marker via orthology, IEA based on MCL1 (Hsa)
- Hdac7: marker via orthology, IEA based on HDAC7 (Hsa)
- Ndc80: marker via orthology, IEA based on NDC80 (Hsa)
- Tnfaip3: implicated via orthology, IEA based on TNFAIP3 (Hsa)
- Flcn: implicated via orthology, IEA based on FLCN (Hsa)
- Pold1: implicated via orthology, IEA based on POLD1 (Hsa); IEA based on POL3 (Sce)
- Snai1: marker via orthology, IEA based on SNAI1 (Hsa)
- Calr: marker via orthology, IEA based on CALR (Hsa)
- Mir592 (microRNA 592): marker via orthology, IEA based on MIR592 (Hsa)
- Rab1a: implicated via orthology, IEA based on YPT1 (Sce)
- Lck: implicated via orthology, IEA based on Src42A (Dme), Src64B (Dme)
- Hif1a: marker via orthology, IEA based on HIF1A (Hsa)
- Cbl: marker via orthology, IEA based on CBL (Hsa)
- Bub1: implicated via orthology, IEA based on BUB1 (Hsa)
- Blk: implicated via orthology, IEA based on Src42A (Dme)
- Mcc: implicated via orthology, IEA based on MCC (Hsa)
- Ercc4: marker via orthology, IEA based on ERCC4 (Hsa)
- Barhl2: marker via orthology, IEA based on BARHL2 (Hsa)
- Esr2: implicated via orthology, IEA based on ESR2 (Hsa)
- Tes: marker via orthology, IEA based on TES (Hsa)
- Hnrnpk: marker via orthology, IEA based on HNRNPK (Hsa)
- Amer1: implicated via orthology, IEA based on AMER1 (Hsa) | marker via orthology, IEA based on AMER1 (Hsa)
- Rras: implicated via orthology, IEA based on RAS1 (Sce), RAS2 (Sce)
- Gpx1: implicated via orthology, IEA based on GPX1 (Hsa) | marker via orthology, IEA based on GPX1 (Hsa)
- Galnt12: implicated via orthology, IEA based on GALNT12 (Hsa)
- Frk: implicated via orthology, IEA based on Src42A (Dme)
- Cxcr4 (C-X-C motif chemokine receptor 4): marker via orthology, IEA based on CXCR4 (Hsa)
- Tdpoz5: marker via orthology, IEA based on SPOP (Hsa)
- Ttr: marker via orthology, IEA based on TTR (Hsa)
- Notch2: implicated via orthology, IEA based on N (Dme)
- Cyp2e1: implicated via orthology, IEA based on CYP2E1 (Hsa)
- Apc (APC, WNT signaling pathway regulator): implicated, TAS (Apc<Min>) PMID:35605119; TAS (Apc<tm1Cip>) PMID:15502862; TAS (Apc<tm2Rak>) PMID:20080688; 4 more | implicated via orthology, IEA based on APC (Hsa), Apc (Dme), Apc2 (Dme)
- Tgfb1: marker via orthology, IEA based on TGFB1 (Hsa)
- Rac1: implicated via orthology, IEA based on RAC1 (Hsa) | marker via orthology, IEA based on RAC1 (Hsa)
- Smo: marker via orthology, IEA based on SMO (Hsa)
- Jak1: implicated via orthology, IEA based on JAK1 (Hsa)
- Mir193b (microRNA 193b): marker via orthology, IEA based on MIR193B (Hsa)
- Lif: marker via orthology, IEA based on LIF (Hsa)
- Lig4: implicated via orthology, IEA based on LIG4 (Hsa)
- Thbs1: marker via orthology, IEA based on THBS1 (Hsa)
- Nelfcd: implicated via orthology, IEA based on NELFCD (Hsa)
- Mmp9: marker via orthology, IEA based on MMP9 (Hsa)
- Tcf3: implicated via orthology, IEA based on TCF3 (Hsa) | marker via orthology, IEA based on TCF3 (Hsa)
- Spop: marker via orthology, IEA based on SPOP (Hsa)
- Ddx3x: marker via orthology, IEA based on DDX3X (Hsa)
- Rad54b: implicated via orthology, IEA based on RAD54B (Hsa)
- Triap1: implicated via orthology, IEA based on MDM35 (Sce)
- Mir98: marker via orthology, IEA based on MIR98 (Hsa)
- Mir193a: marker via orthology, IEA based on MIR193A (Hsa)
- Pot1b: implicated via orthology, IEA based on POT1 (Hsa) | marker via orthology, IEA based on POT1 (Hsa)
- Ercc3: marker via orthology, IEA based on ERCC3 (Hsa)
- Cxcl5: marker via orthology, IEA based on CXCL5 (Hsa)
- Trp63: implicated via orthology, IEA based on p53 (Dme)
- Alx4: implicated via orthology, IEA based on ALX4 (Hsa)
- Snx18: implicated via orthology, IEA based on SH3PX1 (Dme)
- Ces1b: implicated via orthology, IEA based on CES1 (Hsa) | marker via orthology, IEA based on CES1 (Hsa)
- Trp73: implicated via orthology, IEA based on TP73 (Hsa); IEA based on TP73 (Hsa), p53 (Dme)
- Arid1a: marker via orthology, IEA based on ARID1A (Hsa)
- Birc5: marker via orthology, IEA based on BIRC5 (Hsa)
- Ercc2: marker via orthology, IEA based on ERCC2 (Hsa)
- Htra1: marker via orthology, IEA based on HTRA1 (Hsa)
- Btk: marker via orthology, IEA based on BTK (Hsa)
- Smad7: implicated via orthology, IEA based on SMAD7 (Hsa)
- Mir31: marker via orthology, IEA based on MIR31 (Hsa)
- Apoc3: marker via orthology, IEA based on APOC3 (Hsa)
- Brip1: marker via orthology, IEA based on BRIP1 (Hsa) | implicated via orthology, IEA based on BRIP1 (Hsa)
- Tesl1: marker via orthology, IEA based on TES (Hsa)
- Bcor: implicated via orthology, IEA based on BCOR (Hsa)
- Mir200c: marker via orthology, IEA based on MIR200C (Hsa)
- Phox2b: implicated via orthology, IEA based on PHOX2B (Hsa)
- Tdpoz8 (TD and POZ domain containing 8): marker via orthology, IEA based on SPOP (Hsa)
- Gclc: marker via orthology, IEA based on GCLC (Hsa)
- Tbx3: marker via orthology, IEA based on TBX3 (Hsa)
- Snx9: implicated via orthology, IEA based on SH3PX1 (Dme)
- Serpina1c: marker via orthology, IEA based on SERPINA1 (Hsa)
- Mir145a: marker via orthology, IEA based on MIR145 (Hsa)
- Cyp24a1: implicated via orthology, IEA based on CYP24A1 (Hsa) | marker via orthology, IEA based on CYP24A1 (Hsa)
- Ntrk3: implicated via orthology, IEA based on NTRK3 (Hsa)
- Nras: implicated via orthology, IEA based on NRAS (Hsa), Ras85D (Dme)
- Il6: implicated via orthology, IEA based on IL6 (Hsa)
- Septin9: implicated via orthology, IEA based on SEPTIN9 (Hsa)
- Cdc73: marker via orthology, IEA based on CDC73 (Hsa)
- Snx33 (sorting nexin 33): implicated via orthology, IEA based on SH3PX1 (Dme)
- Mlh3: implicated via orthology, IEA based on MLH3 (Hsa)
- Mmp2: marker via orthology, IEA based on MMP2 (Hsa)
- Lox: marker via orthology, IEA based on LOX (Hsa)
- Pten: implicated via orthology, IEA based on Pten (Dme) | marker via orthology, IEA based on PTEN (Hsa)
- Fyn: implicated via orthology, IEA based on Src42A (Dme)
- Aff4: marker via orthology, IEA based on AFF4 (Hsa)
- Mir150: marker via orthology, IEA based on MIR150 (Hsa)
- Chek2: implicated via orthology, IEA based on CHEK2 (Hsa)
- Antxr1: marker via orthology, IEA based on ANTXR1 (Hsa)
- Peli1: implicated via orthology, IEA based on PELI1 (Hsa)
- Fat1: implicated via orthology, IEA based on FAT1 (Hsa)
- Mir223: marker via orthology, IEA based on MIR223 (Hsa)
- Mir224: marker via orthology, IEA based on MIR224 (Hsa)
- Tlr2: implicated via orthology, IEA based on TLR2 (Hsa)
- Ctps2: marker via orthology, IEA based on CTPS2 (Hsa)
- Smarcc1: marker via orthology, IEA based on SMARCC1 (Hsa)
- Emx2: implicated via orthology, IEA based on EMX2 (Hsa)
- Egfr: implicated via orthology, IEA based on EGFR (Hsa) | marker via orthology, IEA based on EGFR (Hsa)
- Mir483: marker via orthology, IEA based on MIR483 (Hsa)
- Gstm3: implicated via orthology, IEA based on GSTM1 (Hsa)
- Hdac5: marker via orthology, IEA based on HDAC5 (Hsa)
- F7: implicated via orthology, IEA based on F7 (Hsa)
- Bax: implicated via orthology, IEA based on BAX (Hsa)
- Plcg1: marker via orthology, IEA based on PLCG1 (Hsa)
- Apc2: implicated via orthology, IEA based on Apc (Dme), Apc2 (Dme)
- Slc7a5: marker via orthology, IEA based on SLC7A5 (Hsa)
- Rbm10: implicated via orthology, IEA based on RBM10 (Hsa)
- Ptprt: implicated via orthology, IEA based on PTPRT (Hsa)
- Erbb4: implicated via orthology, IEA based on ERBB4 (Hsa)
- Ces1g: implicated via orthology, IEA based on CES1 (Hsa) | marker via orthology, IEA based on CES1 (Hsa)
- Aurka: implicated via orthology, IEA based on AURKA (Hsa)
- Tgfb3: marker via orthology, IEA based on TGFB3 (Hsa)
- Pik3ca: implicated via orthology, IEA based on PIK3CA (Hsa)
- Map3k8: marker via orthology, IEA based on MAP3K8 (Hsa)
- Azgp1: marker via orthology, IEA based on AZGP1 (Hsa)
- Adam10: marker via orthology, IEA based on ADAM10 (Hsa)
- Kdm5c: marker via orthology, IEA based on KDM5C (Hsa)
- Notch3: implicated via orthology, IEA based on N (Dme)
- Atf7 (activating transcription factor 7): marker via orthology, IEA based on ATF7 (Hsa)
- Prdm1: marker via orthology, IEA based on PRDM1 (Hsa)
- Tdpoz6: marker via orthology, IEA based on SPOP (Hsa)
- Hfe: implicated via orthology, IEA based on HFE (Hsa)
- Eef1e1: marker via orthology, IEA based on EEF1E1 (Hsa)
- Rnf43: implicated via orthology, IEA based on RNF43 (Hsa)
- Dcc: implicated via orthology, IEA based on DCC (Hsa)
- Myc: implicated via orthology, IEA based on MYC (Hsa)
- Mir222 (microRNA 222): marker via orthology, IEA based on MIR222 (Hsa)
- Pdgfrl: implicated via orthology, IEA based on PDGFRL (Hsa)
- Eif5a: marker via orthology, IEA based on EIF5A (Hsa)
- Fgfr3: implicated via orthology, IEA based on FGFR3 (Hsa)
- Mir152: marker via orthology, IEA based on MIR152 (Hsa)
- Kras: implicated via orthology, IEA based on Ras85D (Dme); IEA based on KRAS (Hsa)
- Pla2g2a: implicated via orthology, IEA based on PLA2G2A (Hsa)
- Ptprj: implicated via orthology, IEA based on PTPRJ (Hsa)
- Brca1: implicated via orthology, IEA based on BRCA1 (Hsa) | marker via orthology, IEA based on BRCA1 (Hsa)
- Dab2ip: marker via orthology, IEA based on DAB2IP (Hsa)
- Ercc6l: marker via orthology, IEA based on ERCC6L (Hsa)
- Serpina1a: marker via orthology, IEA based on SERPINA1 (Hsa)
- Asap3 (ArfGAP with SH3 domain, ankyrin repeat and PH domain 3): marker via orthology, IEA based on ASAP3 (Hsa)
- Dlc1: implicated via orthology, IEA based on DLC1 (Hsa)
- Rad52: implicated via orthology, IEA based on RAD52 (Hsa)
- Ddr1: marker via orthology, IEA based on DDR1 (Hsa)
- Chd4: marker via orthology, IEA based on CHD4 (Hsa) | implicated via orthology, IEA based on CHD4 (Hsa)
- Lyn: implicated via orthology, IEA based on Src42A (Dme)
- Nuf2: marker via orthology, IEA based on NUF2 (Hsa)
- Hdac3: marker via orthology, IEA based on HDAC3 (Hsa)
- Src (src proto-oncogene, non-receptor tyrosine kinase): implicated via orthology, IEA based on SRC (Hsa), Src42A (Dme)
- Fasn: marker via orthology, IEA based on FASN (Hsa)
- Gpx4: implicated via orthology, IEA based on GPX4 (Hsa)
- Hilpda: marker via orthology, IEA based on HILPDA (Hsa) | implicated via orthology, IEA based on HILPDA (Hsa)
- Tgfbr1: implicated via orthology, IEA based on TGFBR1 (Hsa)
- Kif2c: marker via orthology, IEA based on KIF2C (Hsa)
- Tdpoz2: marker via orthology, IEA based on SPOP (Hsa)
- Myd88: marker via orthology, IEA based on MYD88 (Hsa) | implicated via orthology, IEA based on MYD88 (Hsa)
- Serpinf1 (serine (or cysteine) peptidase inhibitor, clade F, member 1): marker via orthology, IEA based on SERPINF1 (Hsa)
- Pik3cd: implicated via orthology, IEA based on PIK3CD (Hsa)
- Serpina1b: marker via orthology, IEA based on SERPINA1 (Hsa)
- Mir143: marker via orthology, IEA based on MIR143 (Hsa)
- Smc2: marker via orthology, IEA based on SMC2 (Hsa)
- Mapk9: implicated via orthology, IEA based on MAPK9 (Hsa)
- Hras: implicated via orthology, IEA based on Ras85D (Dme)
- Ikzf1: implicated via orthology, IEA based on IKZF1 (Hsa)
- Birc3: marker via orthology, IEA based on BIRC3 (Hsa)
- Lats2: marker via orthology, IEA based on LATS2 (Hsa)
- Gata1: marker via orthology, IEA based on GATA1 (Hsa)
- Hspa8: marker via orthology, IEA based on HSPA8 (Hsa)
- Brca2 (breast cancer 2, early onset): marker via orthology, IEA based on BRCA2 (Hsa)
- Mlh1: implicated via orthology, IEA based on MLH1 (Hsa), MLH1 (Sce)
- Ezh2: implicated via orthology, IEA based on EZH2 (Hsa) | marker via orthology, IEA based on EZH2 (Hsa)
- Ptpn12: implicated via orthology, IEA based on PTPN12 (Hsa)
- Mir221: marker via orthology, IEA based on MIR221 (Hsa)
- Hnf1a: implicated via orthology, IEA based on HNF1A (Hsa)
- Xrcc1: implicated via orthology, IEA based on XRCC1 (Hsa)
- Krt20: marker via orthology, IEA based on KRT20 (Hsa)
- Smad4: implicated via orthology, IEA based on Med (Dme)
- Adm: marker via orthology, IEA based on ADM (Hsa)
- Gstt1: implicated via orthology, IEA based on GSTT1 (Hsa)
- Msh2: implicated via orthology, IEA based on MSH2 (Hsa)
- Abl1: marker via orthology, IEA based on ABL1 (Hsa) | implicated via orthology, IEA based on ABL1 (Hsa)
- Adgrb1: marker via orthology, IEA based on ADGRB1 (Hsa)
- Tcf7l2: implicated via orthology, IEA based on TCF7L2 (Hsa)
- Kdm6a: implicated via orthology, IEA based on KDM6A (Hsa)
- Nfe2l2: marker via orthology, IEA based on Nfe2l2 (Rno)
- Ces1d: marker via orthology, IEA based on CES1 (Hsa) | implicated via orthology, IEA based on CES1 (Hsa)
- Ramp2: marker via orthology, IEA based on RAMP2 (Hsa)
- Hk1: marker via orthology, IEA based on Hk1 (Rno)
- Tet2: marker via orthology, IEA based on TET2 (Hsa)
- Foxa1: marker via orthology, IEA based on FOXA1 (Hsa)
- Ada: marker via orthology, IEA based on ADA (Hsa)
- Casp9: implicated via orthology, IEA based on CASP9 (Hsa)
- Wrap53 (WD repeat containing, antisense to Trp53): implicated via orthology, IEA based on WRAP53 (Hsa) | marker via orthology, IEA based on WRAP53 (Hsa)
- Setd2 (SET domain containing 2): implicated via orthology, IEA based on SETD2 (Hsa)
- Eef2: marker via orthology, IEA based on EEF2 (Hsa)
- Tgfb2: implicated via orthology, IEA based on TGFB2 (Hsa) | marker via orthology, IEA based on TGFB2 (Hsa)
- Ccnd2: marker via orthology, IEA based on CCND2 (Hsa)
- Mir23a: marker via orthology, IEA based on MIR23A (Hsa)
- Map4k4: marker via orthology, IEA based on MAP4K4 (Hsa)
- Ep300: implicated via orthology, IEA based on EP300 (Hsa)
- Hdac1: marker via orthology, IEA based on HDAC1 (Hsa)
- Spopfm2: marker via orthology, IEA based on SPOP (Hsa)
- Fosl2: marker via orthology, IEA based on FOSL2 (Hsa)
- Ercc6: implicated via orthology, IEA based on ERCC6 (Hsa) | marker via orthology, IEA based on ERCC6 (Hsa)
- Arid2: implicated via orthology, IEA based on ARID2 (Hsa)
- Tnfsf9: marker via orthology, IEA based on TNFSF9 (Hsa)
- Socs1: implicated via orthology, IEA based on SOCS1 (Hsa)
- Kdr: implicated via orthology, IEA based on KDR (Hsa)
- Rhoa: marker via orthology, IEA based on RHOA (Hsa)
- Hck: implicated via orthology, IEA based on Src42A (Dme)
- Rab1b: implicated via orthology, IEA based on YPT1 (Sce)
- H2-Ab1: implicated via orthology, IEA based on HLA-DQB1 (Hsa)
- Dicer1: marker via orthology, IEA based on DICER1 (Hsa) | implicated via orthology, IEA based on DICER1 (Hsa)
- Nf2: implicated via orthology, IEA based on NF2 (Hsa)
- Stk33: implicated via orthology, IEA based on STK33 (Hsa)
- Shh: marker via orthology, IEA based on SHH (Hsa)
- Gstm2 (glutathione S-transferase, mu 2): implicated via orthology, IEA based on GSTM1 (Hsa)
- Ces1c: implicated via orthology, IEA based on CES1 (Hsa) | marker via orthology, IEA based on CES1 (Hsa)
- Axin2: implicated via orthology, IEA based on AXIN2 (Hsa)
- Brf1: implicated via orthology, IEA based on BRF1 (Sce)
- Uvrag (UV radiation resistance associated gene): implicated via orthology, IEA based on Uvrag (Dme)
- Ctnnbl1: implicated via orthology, IEA based on CTNNBL1 (Hsa)
- Tdpoz1: marker via orthology, IEA based on SPOP (Hsa)
- Mir23b: marker via orthology, IEA based on MIR23B (Hsa)
- Pole (polymerase (DNA directed), epsilon): implicated via orthology, IEA based on POLE (Hsa); IEA based on POL2 (Sce), POLE (Hsa)
- Ercc1: implicated via orthology, IEA based on ERCC1 (Hsa) | marker via orthology, IEA based on ERCC1 (Hsa)
- Yap1 (yes-associated protein 1): marker via orthology, IEA based on YAP1 (Hsa)
- Tdpoz9 (TD and POZ domain containing 9): marker via orthology, IEA based on SPOP (Hsa)
- Trp53: marker via orthology, IEA based on TP53 (Hsa), Tp53 (Rno) | implicated via orthology, IEA based on TP53 (Hsa), p53 (Dme)
- Bub1b: implicated via orthology, IEA based on BUB1B (Hsa)
- Map2k4: implicated via orthology, IEA based on MAP2K4 (Hsa)
- Spopfm3: marker via orthology, IEA based on SPOP (Hsa)

Further genes annotated to more specific terms (209):
Pcsk5, Fech, Kdm3a, Kmt2b, Msh6, Stat6, Mir148a, Reg1, Fgfr2, Ubr5, Bcl2l2, Pparg, H2-Aa, Rgs5, Pik3r3, Ptprb, Ca2, Cd59a, Bcl2l1, Csnk1d, Tff3, Slc67a1, Txnrd3, Tle5, Mapk1,
Mmp3, Nod2, Igf2r, Pcsk4, Srsf4, Casp7, Actr3, Erbb3, Tlr3, Il16, Mgmt, Plk4, Psmb9, Ncoa2, Hpgd, Crp, Fubp1, Ager, Mycbp2, Smad2, Selenop, Stat5a, Mapk3, Dok3, Fut2,
Daxx, Ccdc17, Mbd4, Runx1, Srsf1, Mapk14, Mir126a, Fgfr4, Mir22, Cyp4f16, Mir196b, Akt3, Nos2, Bad, Arpc2, Gsk3b, Neat1, Cdc14b, Tnfrsf1b, Vegfc, Ca12, Stat5b, Pfas, Apaf1, Anxa7,
Muc2, Lcn2, Brd4, Msh3, Raf1, Fos, Slco1b2, Mir200b, Mre11a, Map2k7, Tnfrsf1a, Xrcc5, Actr1a, Calu, Srsf6, Bik, Mki67, Ncoa6, Actr2, Apobec1, Wnt5a, Gsto1, Cyp4f13, Srsf5, Map2k3,
mt-Co2, Tpst1, Hsp90aa1, Il7r, Brd7, Nanog, Gata6, Jak2, Mir20a, Il10, Cat, Cyp4f14, Rsph1, Flt3l, Gjb3, Ikbkb, Prkaa1, Mtus1, Chuk, Mir196a-1, Hs3st2, Chi3l1, Jun, Cbx7, Dnmt3b,
Nqo1, Cd44, Map3k1, Atg101, Utp23, Tgfbr2, Il2, Strap, Bcl2, Casp3, Il33, Flt3, Tyms, Tnfrsf17, Crkl, Rnaset2a, Kcnh1, Smarcb1, Mir136, Chaf1a, Cdc14a, Mapk8, Pik3r5, Csnk1e, Rab24,
Mir10a, Birc7, Fam151a, Col6a3, Gstp1, Yme1l1, Ccl3, Ptger3, Fosl1, Brd8, Akap12, Gstk1, Fut1, Cd59b, Hmgb1, Ccl2, Hpca, Borcs5, Prf1, Acvr2a, Nr5a2, Selenoh, Ccng2, Mir151, Kmt2d,
Mtor, Gpx3, Rps6kb1, Stat4, Abhd5, Bmi1, Rnaset2b, Phf6, Stat1, Csf1r, Gstp2, Tnfrsf10b, Gstp3, Uba52, Atr, Nbn, Abcb1a, Junb, Stra6, Riok1, Rad21, Cripto, Axin1, Nf1, Chka,
Efnb2, Selenos, Abcb1b, Cbs, Pik3r2, Hnrnpm, Lgals3, Sephs2, Itgb3
